Phenotype: cell cycle progression: abnormal (part 1 of 2)
Species: Saccharomyces cerevisiae S288C
Database: Saccharomyces Genome Database phenotype annotations
Description: Progression of cells through the mitotic cell cycle.
Child terms with annotated genes: cell cycle progression: abnormal (phleomycin D1) (1); cell cycle progression: abnormal (quinoxaline) (2); cell cycle progression: abnormal (nocodazole) (1)

Genes whose perturbation gives this phenotype (244):
- AAC3 (ADP/ATP carrier protein AAC3): overexpression, large-scale survey, greater than 5% shift in cells containing a 1C DNA content, indicative of a G1 phase arrest or delay PMID:11274415
- AAH1: overexpression, large-scale survey, greater than 5% shift in cells containing a 1C DNA content, indicative of a G1 phase arrest or delay PMID:11274415
- ABF1: overexpression, large-scale survey, greater than 5% shift in cells containing a 2C DNA content, indicative of a G2 or M phase arrest or  PMID:11274415
- ABF2: overexpression, large-scale survey, greater than 5% shift in cells containing a 1C DNA content, indicative of a G1 phase arrest or delay PMID:11274415
- ACS2: overexpression, large-scale survey, greater than 10% shift in cells containing a 2C DNA content, indicative of a G2 or M phase arrest or PMID:11274415
- ACT1: overexpression, large-scale survey, greater than 10% shift in cells containing a 2C DNA content, indicative of a G2 or M phase arrest or PMID:11274415; overexpression, systematic mutation set, accumulation of cells with a 2C DNA content and an increased percentage of large-budded cells indica PMID:18617996
- ADE12: null, classical genetics, increased proportion of cells in the G1 phase, and a dramatic decrease in cells passing through S an PMID:40331943
- AIM20: overexpression, systematic mutation set, accumulation of cells with a 2C DNA content and an increased percentage of large-budded cells indica PMID:18617996
- ALG6: overexpression, systematic mutation set, accumulation of cells with a 2C DNA content and an increased percentage of large-budded cells indica PMID:18617996
- ALO1: overexpression, large-scale survey, greater than 10% shift in cells containing a 1C DNA content, indicative of a G1 phase arrest or dela PMID:11274415
- AME1: overexpression, systematic mutation set, accumulation of cells with a 2C DNA content and an increased percentage of large-budded cells indica PMID:18617996
- APQ12: null, classical genetics, delayed in anaphase, rereplicate DNA and rebud prior to completion of cytokinesis PMID:15998715
- ARF1: overexpression, large-scale survey, greater than 10% shift in cells containing a 2C DNA content, indicative of a G2 or M phase arrest or PMID:11274415; overexpression, systematic mutation set, accumulation of cells with a 2C DNA content and an increased percentage of large-budded cells indica PMID:18617996
- ARF2: overexpression, large-scale survey, greater than 5% shift in cells containing a 2C DNA content, indicative of a G2 or M phase arrest or  PMID:11274415
- ARP1 (actin-related protein 1): overexpression, large-scale survey, greater than 5% shift in cells containing a 2C DNA content, indicative of a G2 or M phase arrest or  PMID:11274415
- ARP4: conditional, classical genetics, permissive temperature (28°C), proportion of cells in S and G2/M phases increases from 5% in control cells to 33% in the mutant PMID:36078161
- ASK1: overexpression, systematic mutation set, accumulation of cells with a 2C DNA content indicative of a G2 or M phase delay or arrest PMID:18617996
- ASM4: overexpression, classical genetics, accumulation of 4C DNA content PMID:16455487
- ATG26: overexpression, systematic mutation set, accumulation of cells with a 2C DNA content and an increased percentage of large-budded cells indica PMID:18617996
- ATP4: overexpression, large-scale survey, greater than 5% shift in cells containing a 1C DNA content, indicative of a G1 phase arrest or delay PMID:11274415
- AVO2: overexpression, systematic mutation set, accumulation of cells with a 2C DNA content and an increased percentage of large-budded cells indica PMID:18617996
- BBP1: overexpression, classical genetics, accumulation of 4C DNA content PMID:16455487
- BET1: overexpression, classical genetics, accumulation of 4C DNA content PMID:16455487
- BET4: overexpression, systematic mutation set, accumulation of cells with a 2C DNA content and an increased percentage of large-budded cells indica PMID:18617996
- BFA1: overexpression, large-scale survey, greater than 10% shift in cells containing a 2C DNA content, indicative of a G2 or M phase arrest or PMID:11274415
- BIM1 (microtubule-binding protein BIM1): overexpression, large-scale survey, greater than 5% shift in cells containing a 2C DNA content, indicative of a G2 or M phase arrest or  PMID:11274415
- BNI4: overexpression, large-scale survey, greater than 10% shift in cells containing a 2C DNA content, indicative of a G2 or M phase arrest or PMID:11274415
- BRN1: overexpression, classical genetics, accumulation of 4C DNA content PMID:16455487
- CAJ1: overexpression, large-scale survey, greater than 5% shift in cells containing a 2C DNA content, indicative of a G2 or M phase arrest or  PMID:11274415
- CBF1: overexpression, systematic mutation set, accumulation of cells with a 2C DNA content and an increased percentage of large-budded cells indica PMID:18617996
- CCC1: overexpression, large-scale survey, greater than 10% shift in cells containing a 1C DNA content, indicative of a G1 phase arrest or dela PMID:11274415
- CDC14 (phosphoprotein phosphatase CDC14): overexpression, large-scale survey, greater than 20% shift in cells containing a 1C DNA content, indicative of a G1 phase arrest or dela PMID:11274415
- CDC20: overexpression, large-scale survey, greater than 5% shift in cells containing a 2C DNA content, indicative of a G2 or M phase arrest or  PMID:11274415
- CDC31: overexpression, systematic mutation set, accumulation of cells with a 2C DNA content and an increased percentage of large-budded cells indica PMID:18617996
- CDC39: overexpression, systematic mutation set, accumulation of cells with a 2C DNA content and an increased percentage of large-budded cells indica PMID:18617996
- CDC48: conditional, classical genetics, elevated temperature (38.5°C), many arrest at mitosis (2N DNA content) while a small fraction appear to be delayed in G1 phase (1N  PMID:21526151
- CDC5: overexpression, classical genetics, accumulation of 4C DNA content PMID:16455487
- CDC55: overexpression, large-scale survey, greater than 5% shift in cells containing a 2C DNA content, indicative of a G2 or M phase arrest or  PMID:11274415
- CDC6: null, heterozygous diploid PMID:38844751
- CDH1: overexpression, large-scale survey, greater than 10% shift in cells containing a 2C DNA content, indicative of a G2 or M phase arrest or PMID:11274415
- CEF1: repressible, large-scale survey, accumulation of cells with 2C and 4C DNA content indicative of diploidization PMID:16943325
- CLB2: overexpression, large-scale survey, greater than 5% shift in cells containing a 2C DNA content, indicative of a G2 or M phase arrest or  PMID:11274415; overexpression, systematic mutation set, accumulation of cells with a 2C DNA content and an increased percentage of large-budded cells indica PMID:18617996; null, classical genetics, delay in onset of mitosis relative to bud emergence; large fraction of cells have a bud and a single PMID:19466415
- CLB3: overexpression, large-scale survey, greater than 10% shift in cells containing a 2C DNA content, indicative of a G2 or M phase arrest or PMID:11274415; overexpression, systematic mutation set, accumulation of cells with a 2C DNA content and an increased percentage of large-budded cells indica PMID:18617996
- CLB5: overexpression, systematic mutation set, accumulation of cells with a 2C DNA content and an increased percentage of large-budded cells indica PMID:18617996
- CLB6: overexpression, systematic mutation set, accumulation of cells with a 2C DNA content and an increased percentage of large-budded cells indica PMID:18617996; overexpression, classical genetics, plasmid-based duplication of CLB6 exacerbates the defect in nutrient-induced cell cycle arrest (incr PMID:41248159
- CLN1 (cyclin CLN1): overexpression, systematic mutation set, accumulation of cells with a 2C DNA content indicative of a G2 or M phase delay or arrest PMID:18617996
- CLN2: activation, classical genetics, fail to arrest as unbudded cells in the G1 phase upon entry into stationary phase PMID:2569741; activation, classical genetics, nitrogen starvation, arrest asynchronously rather than arresting in G1 phase when nitrogen starved PMID:2569741; activation, classical genetics, nitrogen starvation, arrest asynchronously PMID:8599119; 1 more
- CLN3: overexpression, classical genetics, plasmid-based duplication of CLN3 increases the defect in nutrient-induced cell cycle arrest (increa PMID:41248159
- COA1: overexpression, large-scale survey, greater than 5% shift in cells containing a 1C DNA content, indicative of a G1 phase arrest or delay PMID:11274415
- COF1: overexpression, large-scale survey, greater than 3% shift in cells containing a 2C DNA content, indicative of a G2 or M phase arrest or  PMID:11274415
- COS4: overexpression, large-scale survey, greater than 3% shift in cells containing a 2C DNA content, indicative of a G2 or M phase arrest or  PMID:11274415
- CRT10 (Crt10p): overexpression, systematic mutation set, accumulation of cells with a 2C DNA content and an increased percentage of large-budded cells indica PMID:18617996
- CST6: overexpression, large-scale survey, greater than 5% shift in cells containing a 1C DNA content, indicative of a G1 phase arrest or delay PMID:11274415; overexpression, systematic mutation set, accumulation of cells with a 2C DNA content and an increased percentage of large-budded cells indica PMID:18617996
- CST9: overexpression, systematic mutation set, accumulation of cells with a 2C DNA content and an increased percentage of large-budded cells indica PMID:18617996
- DAT1: overexpression, large-scale survey, greater than 10% shift in cells containing a 1C DNA content, indicative of a G1 phase arrest or dela PMID:11274415
- DBF4: null, heterozygous diploid PMID:38844751
- DHR2: overexpression, systematic mutation set, accumulation of cells with a 2C DNA content and an increased percentage of large-budded cells indica PMID:18617996
- DID2: overexpression, large-scale survey, greater than 5% shift in cells containing a 2C DNA content, indicative of a G2 or M phase arrest or  PMID:11274415
- ENT3: overexpression, systematic mutation set, accumulation of cells with a 2C DNA content and an increased percentage of large-budded cells indica PMID:18617996
- ERV14: overexpression, large-scale survey, greater than 10% shift in cells containing a 2C DNA content, indicative of a G2 or M phase arrest or PMID:11274415
- ERV29: overexpression, large-scale survey, greater than 5% shift in cells containing a 2C DNA content, indicative of a G2 or M phase arrest or  PMID:11274415
- FRM2: overexpression, systematic mutation set, accumulation of cells with a 2C DNA content and an increased percentage of large-budded cells indica PMID:18617996
- FRS2: overexpression, systematic mutation set, accumulation of cells with a 2C DNA content and an increased percentage of large-budded cells indica PMID:18617996
- FTR1: overexpression, systematic mutation set, accumulation of cells with a 2C DNA content and an increased percentage of large-budded cells indica PMID:18617996
- FUN14: overexpression, large-scale survey, greater than 10% shift in cells containing a 1C DNA content, indicative of a G1 phase arrest or dela PMID:11274415
- GAG1 (Gag1p): null, classical genetics, delay in onset of mitosis relative to bud emergence; large fraction of cells have a bud and a single PMID:19466415
- GAR1: repressible, large-scale survey, accumulation of cells with 2C and 4C DNA content indicative of diploidization PMID:16943325
- GBP2: overexpression, large-scale survey, greater than 5% shift in cells containing a 1C DNA content, indicative of a G1 phase arrest or delay PMID:11274415
- GCN4: overexpression, large-scale survey, greater than 20% shift in cells containing a 1C DNA content, indicative of a G1 phase arrest or dela PMID:11274415
- GEA2: overexpression, systematic mutation set, accumulation of cells with a 2C DNA content and an increased percentage of large-budded cells indica PMID:18617996
- GID11: overexpression, systematic mutation set, accumulation of cells with a 2C DNA content and an increased percentage of large-budded cells indica PMID:18617996
- GIP3: overexpression, large-scale survey, greater than 5% shift in cells containing a 1C DNA content, indicative of a G1 phase arrest or delay PMID:11274415
- GPT2: overexpression, systematic mutation set, accumulation of cells with a 2C DNA content and an increased percentage of large-budded cells indica PMID:18617996
- GSP1: overexpression, large-scale survey, greater than 3% shift in cells containing a 1C DNA content, indicative of a G1 phase arrest or delay PMID:11274415
- GVP36: overexpression, large-scale survey, greater than 10% shift in cells containing a 2C DNA content, indicative of a G2 or M phase arrest or PMID:11274415
- HAC1: overexpression, large-scale survey, greater than 3% shift in cells containing a 2C DNA content, indicative of a G2 or M phase arrest or  PMID:11274415
- HEL2: overexpression, systematic mutation set, accumulation of cells with a 2C DNA content and an increased percentage of large-budded cells indica PMID:18617996; overexpression, classical genetics, plasmid-based duplication of HEL2 alleviates the defect in nutrient-induced cell cycle arrest (incre PMID:41248159
- HHO1: overexpression, large-scale survey, greater than 5% shift in cells containing a 2C DNA content, indicative of a G2 or M phase arrest or  PMID:11274415
- HOS3: overexpression, systematic mutation set, accumulation of cells with a 2C DNA content and an increased percentage of large-budded cells indica PMID:18617996
- HSC82: overexpression, large-scale survey, greater than 5% shift in cells containing a 2C DNA content, indicative of a G2 or M phase arrest or  PMID:11274415
- HSL1: overexpression, classical genetics, accumulation of 4C DNA content PMID:16455487; null, classical genetics, increase in number of large budded cells and 2N DNA content PMID:22576366
- HTB1: overexpression, classical genetics, accumulation of 4C DNA content PMID:16455487
- HTZ1: overexpression, classical genetics, accumulation of 4C DNA content PMID:16455487
- HUL5: overexpression, classical genetics, plasmid-based duplication of HUB5 exacerbates the defect in nutrient-induced cell cycle arrest (incr PMID:41248159
- IME2 (protein kinase IME2): overexpression, systematic mutation set, accumulation of cells with a 2C DNA content and an increased percentage of large-budded cells indica PMID:18617996
- ITT1: overexpression, large-scale survey, greater than 5% shift in cells containing a 1C DNA content, indicative of a G1 phase arrest or delay PMID:11274415
- KAR1: overexpression, classical genetics, accumulation of 4C DNA content PMID:16455487; overexpression, systematic mutation set, accumulation of cells with a 2C DNA content and an increased percentage of large-budded cells indica PMID:18617996
- KES1: overexpression, large-scale survey, greater than 10% shift in cells containing a 2C DNA content, indicative of a G2 or M phase arrest or PMID:11274415
- KRR1: repressible, large-scale survey, accumulation of cells with 2C and 4C DNA content indicative of diploidization PMID:16943325
- LEU5: overexpression, systematic mutation set, accumulation of cells with a 2C DNA content and an increased percentage of large-budded cells indica PMID:18617996
- MAD2: overexpression, systematic mutation set, accumulation of cells with a 2C DNA content and an increased percentage of large-budded cells indica PMID:18617996
- MCM1: overexpression, large-scale survey, greater than 5% shift in cells containing a 1C DNA content, indicative of a G1 phase arrest or delay PMID:11274415
- MCM10: null, heterozygous diploid PMID:38844751
- MGA1: overexpression, large-scale survey, greater than 20% shift in cells containing a 1C DNA content, indicative of a G1 phase arrest or dela PMID:11274415
- MGE1: overexpression, large-scale survey, greater than 10% shift in cells containing a 1C DNA content, indicative of a G1 phase arrest or dela PMID:11274415
- MIA40: overexpression, large-scale survey, greater than 5% shift in cells containing a 1C DNA content, indicative of a G1 phase arrest or delay PMID:11274415
- MIC26: overexpression, large-scale survey, greater than 5% shift in cells containing a 1C DNA content, indicative of a G1 phase arrest or delay PMID:11274415
- MKS1: overexpression, large-scale survey, greater than 10% shift in cells containing a 1C DNA content, indicative of a G1 phase arrest or dela PMID:11274415
- MNL2: overexpression, large-scale survey, greater than 10% shift in cells containing a 2C DNA content, indicative of a G2 or M phase arrest or PMID:11274415
- MNN10: overexpression, systematic mutation set, accumulation of cells with a 2C DNA content and an increased percentage of large-budded cells indica PMID:18617996
- MPS2: repressible, large-scale survey, accumulation of cells with 2C and 4C DNA content indicative of diploidization PMID:16943325
- MRH1: overexpression, systematic mutation set, accumulation of cells with a 2C DNA content and an increased percentage of large-budded cells indica PMID:18617996
- MRPL31: overexpression, large-scale survey, greater than 5% shift in cells containing a 1C DNA content, indicative of a G1 phase arrest or delay PMID:11274415
- MRT4 (ribosome assembly factor MRT4): overexpression, large-scale survey, greater than 10% shift in cells containing a 1C DNA content, indicative of a G1 phase arrest or dela PMID:11274415
- MSN5 (karyopherin MSN5): overexpression, systematic mutation set, accumulation of cells with a 2C DNA content and an increased percentage of large-budded cells indica PMID:18617996
- MSS11: overexpression, large-scale survey, greater than 10% shift in cells containing a 1C DNA content, indicative of a G1 phase arrest or dela PMID:11274415
- MTH1: overexpression, systematic mutation set, accumulation of cells with a 2C DNA content and an increased percentage of large-budded cells indica PMID:18617996
- MVB12: overexpression, systematic mutation set, accumulation of cells with a 2C DNA content and an increased percentage of large-budded cells indica PMID:18617996
- MYO2: overexpression, large-scale survey, greater than 5% shift in cells containing a 2C DNA content, indicative of a G2 or M phase arrest or  PMID:11274415; overexpression, systematic mutation set, accumulation of cells with a 2C DNA content and an increased percentage of large-budded cells indica PMID:18617996
- NAM8 (Nam8p): overexpression, large-scale survey, greater than 10% shift in cells containing a 1C DNA content, indicative of a G1 phase arrest or dela PMID:11274415
- NDE1: overexpression, large-scale survey, greater than 3% shift in cells containing a 1C DNA content, indicative of a G1 phase arrest or delay PMID:11274415
- NHP10 (Nhp10p): overexpression, systematic mutation set, accumulation of cells with a 2C DNA content and an increased percentage of large-budded cells indica PMID:18617996
- NHP6B: overexpression, large-scale survey, greater than 10% shift in cells containing a 2C DNA content, indicative of a G2 or M phase arrest or PMID:11274415
- NIP100: overexpression, systematic mutation set, accumulation of cells with a 2C DNA content and an increased percentage of large-budded cells indica PMID:18617996
- NOP1: overexpression, large-scale survey, greater than 3% shift in cells containing a 1C DNA content, indicative of a G1 phase arrest or delay PMID:11274415
- NOP2 (rRNA (cytosine-C5-)-methyltransferase NOP2): overexpression, large-scale survey, greater than 10% shift in cells containing a 1C DNA content, indicative of a G1 phase arrest or dela PMID:11274415
- NTH1: overexpression, systematic mutation set, accumulation of cells with a 2C DNA content and an increased percentage of large-budded cells indica PMID:18617996
- OM14: overexpression, large-scale survey, greater than 3% shift in cells containing a 1C DNA content, indicative of a G1 phase arrest or delay PMID:11274415
- ORC2: unspecified, classical genetics, accumulation of cells with a 2C DNA content indicative of a G2/M phase block PMID:19068484
- PAC2: overexpression, systematic mutation set, accumulation of cells with a 2C DNA content and an increased percentage of large-budded cells indica PMID:18617996
- PAP1: overexpression, large-scale survey, greater than 5% shift in cells containing a 2C DNA content, indicative of a G2 or M phase arrest or  PMID:11274415
